Organism: Xenopus tropicalis
Source: Gene Ontology annotations
Aspect: molecular function
Evidence codes: IBA biological aspect of ancestor; IEA electronic annotation

Genes annotated directly (3):
- crh (corticotropin releasing hormone): enables, IBA
- crh.2 (corticotropin releasing hormone gene 2): enables, IBA
- ucn3 (urocortin 3): enables, IEA

GO term: corticotropin-releasing hormone receptor 2 binding
Binding to a corticotropin-releasing hormone receptor type 2 (CRHR2). The CRHR2 has several splice variants that are located in sub-cortical areas of the brain and in the periphery.
Identifier: GO:0051431
Synonyms: CRHR2 binding; type 2 corticotropin releasing factor receptor binding; type 2 corticotropin-releasing factor receptor binding
Parent terms: is a corticotropin-releasing hormone receptor binding
